microRNA set: CSNK1D
Species: Homo sapiens
Database: miEAA, miRTarBase mature

microRNAs (33):
hsa-let-7b-5p hsa-miR-1271-5p hsa-miR-1273h-5p hsa-miR-183-5p hsa-miR-212-5p hsa-miR-30b-3p hsa-miR-30c-1-3p hsa-miR-30c-2-3p hsa-miR-3189-3p hsa-miR-329-3p hsa-miR-362-3p hsa-miR-3622a-3p hsa-miR-3622b-3p hsa-miR-3689a-3p hsa-miR-3689b-3p hsa-miR-3689c hsa-miR-4268 hsa-miR-4448 hsa-miR-5192 hsa-miR-590-3p hsa-miR-593-5p hsa-miR-602 hsa-miR-6731-5p hsa-miR-6765-3p hsa-miR-6772-3p
hsa-miR-6779-5p hsa-miR-6780a-5p hsa-miR-6788-5p hsa-miR-6878-5p hsa-miR-8085 hsa-miR-8485 hsa-miR-887-5p hsa-miR-96-5p
